thyroid dyshormonogenesis 5
Caenorhabditis elegans, Alliance of Genome Resources disease annotations

A familial thyroid dyshormonogenesis that has material basis in homozygous or compound heterozygous mutation in DUOXA2 on chromosome 15q21.1.

Identifier: DOID:0112184
Synonyms: congenital hypothyroidism due to dyshormonogenesis, 5; DUOXA2-related condition; genetic defect in thyroid hormonogenesis 5; TDH5; THYROGLOBULIN SYNTHESIS DEFECT
Parent terms: is a autosomal recessive disease; is a familial thyroid dyshormonogenesis
Evidence codes: IEA electronic annotation

Associated genes (1):
- doxa-1 (Dual oxidase maturation factor 1): implicated via orthology, IEA based on DUOXA2 (Hsa)
